muscular diseases
Homo sapiens, Harmonizome dataset GAD Gene-Disease Associations

Set type: disease
Association: gene-disease associations curated from genetic association studies
Measurement: genetic association by data aggregation from genome-wide association and other genetic association studies

Genes (7):
AMPD1, CYP2C8, CYP2C9, CYP2D6, CYP3A4, SLCO1B1, TNF
